transcription coactivator activity (GO:0003713)
Caenorhabditis elegans, WormEnrichr library Coexpression Predicted GO Molecular Function 2018

Set type: genes predicted for the term from their co-expression with genes already linked to it

Genes (80):
let-413, let-526, cyd-1, jmjd-2, lsy-22, elof-1, hst-3.2, C17H11.6, lit-1, let-418, alr-1, epc-1, eya-1, sor-1, sop-2, sex-1, dsh-1, pak-1, swan-1, let-19, alg-2, epg-7, efn-4, pqn-80, inx-2,
hlh-2, dpy-27, madd-2, mig-15, rbr-2, dhhc-1, zfp-1, syd-2, egl-27, cdc-25.2, C56E6.2, htz-1, lin-17, ubc-3, atf-6, pmk-2, mec-8, his-72, pmk-1, sli-1, mig-2, ebax-1, cdc-14, zip-7, cst-1,
lsy-12, ags-3, lgl-1, nrde-3, pha-4, myrf-2, cbp-1, chd-3, ceh-20, daf-3, mig-10, ksr-1, pbrm-1, lsy-2, puf-9, lin-12, plr-1, nsy-1, sms-2, hmg-1.2, nhr-25, fox-1, inx-3, ldb-1, asd-1,
dct-1, cdt-1, pkn-1, cdk-4, ptp-3
